Organism: Homo sapiens
Source: Rat Genome Database disease ontology annotations
Evidence codes: IAGP association of genotype and phenotype; IEP expression pattern; ISO sequence orthology

Genes annotated directly (28):
- ANKK1 (ankyrin repeat and kinase domain containing 1): susceptibility, IAGP PMID:26138154
- AVP (arginine vasopressin): susceptibility, IAGP PMID:24766650
- CREB1 (cAMP responsive element binding protein 1): ISO PMID:30632799 | treatment, ISO PMID:31081159
- CRHBP (corticotropin releasing hormone binding protein): susceptibility, IAGP PMID:24766650
- DLG4 (discs large MAGUK scaffold protein 4): treatment, ISO PMID:31081159
- DRD4 (dopamine receptor D4): IAGP PMID:11054768
- FOSB (FosB proto-oncogene, AP-1 transcription factor subunit): ISO PMID:30632799
- GALR1 (galanin receptor 1): susceptibility, IAGP PMID:24766650
- GRIN1 (glutamate ionotropic receptor NMDA type subunit 1): IEP PMID:29766293
- GRIN2A (glutamate ionotropic receptor NMDA type subunit 2A): IEP PMID:29766293
- GRIN2B (glutamate ionotropic receptor NMDA type subunit 2B): IEP PMID:29766293
- HTR2A (5-hydroxytryptamine receptor 2A): ISO PMID:30059705
- NCAM1 (neural cell adhesion molecule 1): ISO PMID:24399412
- NPY2R (neuropeptide Y receptor Y2): ISO PMID:37572954
- NR3C1 (nuclear receptor subfamily 3 group C member 1): treatment, ISO PMID:9636221
- NR3C2 (nuclear receptor subfamily 3 group C member 2): susceptibility, IAGP PMID:24766650
- OPRD1: ISO PMID:30059705 | susceptibility, IAGP PMID:37660978; IEP PMID:37660978 | treatment, IAGP PMID:24126707; IAGP PMID:37146669
- OPRK1: IEP PMID:31710992 | severity, IAGP PMID:37146669
- OPRL1: ISO PMID:30059705
- OPRM1: susceptibility, IAGP PMID:37660978; IEP PMID:37660978 | treatment, IAGP PMID:37146669
- PDYN (prodynorphin): IEP PMID:31710992; ISO PMID:24305833
- PNOC (prepronociceptin): ISO PMID:31932450
- POMC (proopiomelanocortin): ISO PMID:30059705
- RGS10 (regulator of G protein signaling 10): ISO PMID:22056472
- RGS2 (regulator of G protein signaling 2): ISO PMID:19664213
- RGS4 (regulator of G protein signaling 4): ISO PMID:22056472
- SLC1A2 (solute carrier family 1 member 2): treatment, ISO PMID:36470419
- SLC7A11 (solute carrier family 7 member 11): treatment, ISO PMID:29604365; ISO PMID:36470419

Disease: opioid abuse
A substance abuse that involves the recurring use of opioid drugs despite negative consequences.
Identifier: DOID:11206
Synonyms: opioid use disorder; OUD
Parent terms: is a substance abuse
